Organism: Homo sapiens
Source: Harmonizome dataset NURSA Protein Complexes
Set type: protein complex
Association: protein-protein complex associations by identification of protein in complex recovered using IP-MS
Measurement: protein complex by immuno-precipitation followed by mass spectrometry

Genes (41):
- APC (APC regulator of Wnt signaling pathway)
- B2M (beta-2-microglobulin)
- CCT3 (chaperonin containing TCP1 subunit 3)
- CCT8 (chaperonin containing TCP1 subunit 8)
- CEP85 (centrosomal protein 85)
- CFAP46 (cilia and flagella associated protein 46)
- CRBN (cereblon)
- CTNNA1 (catenin alpha 1)
- CTNNB1 (catenin beta 1)
- DCD (dermcidin)
- DDX3Y (DEAD-box helicase 3 Y-linked)
- EEF1A1 (eukaryotic translation elongation factor 1 alpha 1)
- EEF1A2 (eukaryotic translation elongation factor 1 alpha 2)
- EIF4A2 (eukaryotic translation initiation factor 4A2)
- FN1 (fibronectin 1)
- HADH (hydroxyacyl-CoA dehydrogenase)
- HNRNPL (heterogeneous nuclear ribonucleoprotein L)
- HNRNPU (heterogeneous nuclear ribonucleoprotein U)
- HSP90AA1 (heat shock protein 90 alpha family class A member 1)
- HSP90AB1 (heat shock protein 90 alpha family class B member 1)
- HSPA1B (heat shock protein family A (Hsp70) member 1B)
- HSPA1L (heat shock protein family A (Hsp70) member 1 like)
- HSPA2 (heat shock protein family A (Hsp70) member 2)
- HSPA5 (heat shock protein family A (Hsp70) member 5)
- HSPA6 (heat shock protein family A (Hsp70) member 6)
- HSPA8 (heat shock protein family A (Hsp70) member 8)
- HSPB1 (heat shock protein family B (small) member 1)
- JMJD8 (jumonji domain containing 8)
- KIF5C (kinesin family member 5C)
- LCP1 (lymphocyte cytosolic protein 1)
- NADSYN1 (NAD synthetase 1)
- OTOP1 (otopetrin 1)
- PRB3 (proline rich protein BstNI subfamily 3)
- RRP12 (ribosomal RNA processing 12 homolog)
- TUBA1C (tubulin alpha 1c)
- TUBA3E (tubulin alpha 3e)
- TUBB (tubulin beta class I)
- TUBB2A (tubulin beta 2A class IIa)
- TUBB4B (tubulin beta 4B class IVb)
- TUBB6 (tubulin beta 6 class V)
- TUBB7P (tubulin beta 7 pseudogene)

Set: BL7984 (ABCB9)
